GO term: positive regulation of non-motile cilium assembly
Species: Rattus norvegicus
Database: Gene Ontology annotations
Description: Any process that activates or increases the frequency, rate or extent of non-motile cilium assembly.
Identifier: GO:1902857
Parent terms: is a positive regulation of cilium assembly; is a regulation of non-motile cilium assembly
Regulates: positively regulates non-motile cilium assembly
Aspect: biological process
Evidence codes: IEA electronic annotation; IMP mutant phenotype; ISO sequence orthology; ISS sequence or structural similarity

Genes annotated directly (7):
- Cep135 (centrosomal protein 135): involved in, IEA; ISO
- Hap1 (huntingtin-associated protein 1): acts upstream of or within, ISO | involved in, ISS; ISO
- Pqbp1 (polyglutamine binding protein 1): involved in, IMP PMID:23994472
- Septin7 (septin 7): involved in, ISO
- Septin9 (septin 9): involved in, ISO
- Tmem67 (transmembrane protein 67): involved in, IMP PMID:21614130
- Wrap73 (WD repeat containing, antisense to TP73): involved in, ISO

Genes annotated directly: acts upstream of or within, ISO (6):
Dynll1, Rp1, Ttbk2, Cpap, Atmin, Htt
